Organism: Homo sapiens
Source: Harmonizome dataset HMDB Metabolites of Enzymes
Set type: metabolite
Association: protein-metabolite associations by manual literature curation
Measurement: association by literature curation

Genes (34):
APOA1, APOA4, APOA5, APOB, APOC3, APOE, CD36, CEL, CES1, CETP, CPT1A, CPT1B, CPT2, DGAT1, DGAT2, LIPA, LIPC, LIPE, LIPF, LIPG, LPL, MGLL, MOGAT1, MOGAT2, MOGAT3,
MTTP, P4HB, PLB1, PNLIP, PNLIPRP1, PNLIPRP2, PNPLA3, PNPLA4, SLC27A1

Gene set: TG(20:0/22:6(4Z,7Z,10Z,13Z,16Z,19Z)/22:5(7Z,10Z,13Z,16Z,19Z))
Link: http://www.hmdb.ca/metabolites/HMDB46228
